microRNA: gga-miR-143-5p
Species: Gallus gallus
Database: miRDB v6.0
Method: targets predicted by MirTarget, scored from 50 to 100; a score above 80 is most likely real

Predicted targets, score 80 to 90 (68):
ABCC3, ACOX1, AIDA, ANO3, BRF1, CASK, CDC37L1, CFLAR, DDX3X, DIRAS2, DSCC1, ELAVL4, EVL, FAM210A, FBXO34, GABRG1, GID8, GLT8D1, GPAM, HBS1L, HN1, HS3ST5, IKBIP, IKZF2, IL33R,
LOC395100, LRP1B, LRRK2, MADD, MAP3K4, MAPK13, MARCHF4, MBNL1, MMD, MRPL53, MTARC1, MTHFD1L, MTHFS, MYL10, MYNN, NECAP2, NEK5, NOS1, NPNT, PARP8, PCK1, PRPF4B, PSME4, RAB5B, RAD51B,
RASGRF2, RC3H1, RC3H2, RGS13, RNF152, RNF44, RORA, S1PR3, SELENOT, SIRT1, SKI, SLC26A4, SNTB1, STX7, TMOD1, TRIM2, TSPAN13, ZNF385D

Predicted targets, score 90 to 100 (37):
AP2B1, ARID4B, CCR2, DHRS13, GPHRB, GXYLT1, HEATR5B, HERC3L, HIF1A, IRX4, ISL1, LGALSL, LIMA1, LOC426615, MAN1A2, MAP3K2, MIER3, MLLT10, MSRB1, MYLIP, NUAK1, PHF10, PTHLH, PXK, RFX7,
SCUBE1, SH3BGRL3, SH3BP5, SLC43A3, SPTBN1, TEK, TFDP1, TSHZ1, VPS26A, VSNL1, WASHC5, ZNRF2

Transcript models since retired from RefSeq, score 80 or more (47):
- XM_015290534
- XM_004949251
- XM_015285272
- XM_015281255
- XM_015290536
- XM_015284323
- XM_015290532
- XM_003642995
- XM_015298031
- XM_015290952
- XM_015289297
- XM_015290948
- XM_015284322
- XM_015290950
- XM_015284320
- XM_015290535
- XM_015282021
- XM_015288854
- XM_015290295
- XM_015284324
- XM_004935478
- XM_001233571
- XM_004945308
- XM_015290538
- XM_015290541
- XM_015284326
- XM_015285552
- XM_418589
- XM_015287339
- XM_015284630
- XM_015292139
- XM_015294874
- XM_015290540
- XM_015277294
- XM_015292135
- XM_004938794
- XM_015290539
- XM_015277561
- XM_426077
- XM_015277581
- XM_015282051
- XM_015284325
- XM_015290537
- XM_015294827
- XM_015294875
- XM_015283577
- XM_015285434
